Compound: BENZO(K)FLUORANTHENE
Species: Homo sapiens
Database: DGIdb

Targets (10):
- HSD17B10 (hydroxysteroid 17-beta dehydrogenase 10): DTC
- NR1H4 (nuclear receptor subfamily 1 group H member 4): DTC
- TP53 (tumor protein p53): DTC
- NFE2L2 (NFE2 like bZIP transcription factor 2): DTC
- HSPB1 (heat shock protein family B (small) member 1): DTC
- THRB (thyroid hormone receptor beta): DTC
- RXRA (retinoid X receptor alpha): DTC
- NR3C1 (nuclear receptor subfamily 3 group C member 1): DTC
- AHR (aryl hydrocarbon receptor): DTC
- NFKB1 (nuclear factor kappa B subunit 1): DTC
